Organism: Homo sapiens
Source: miEAA, NPInter mature

microRNAs (66):
hsa-miR-103a-2-5p hsa-miR-106a-3p hsa-miR-106b-3p hsa-miR-107 hsa-miR-1252-5p hsa-miR-135a-5p hsa-miR-135b-3p hsa-miR-15a-3p hsa-miR-15b-3p hsa-miR-16-1-3p hsa-miR-17-3p hsa-miR-188-3p hsa-miR-1910-5p hsa-miR-195-3p hsa-miR-196a-3p hsa-miR-196b-3p hsa-miR-200b-3p hsa-miR-200c-3p hsa-miR-20a-3p hsa-miR-20b-3p hsa-miR-2116-3p hsa-miR-218-1-3p hsa-miR-22-3p hsa-miR-25-3p hsa-miR-302a-3p
hsa-miR-302b-3p hsa-miR-302c-3p hsa-miR-302d-3p hsa-miR-302e hsa-miR-302f hsa-miR-3140-3p hsa-miR-3173-3p hsa-miR-32-3p hsa-miR-3202 hsa-miR-330-3p hsa-miR-363-3p hsa-miR-367-3p hsa-miR-372-3p hsa-miR-373-3p hsa-miR-375-3p hsa-miR-377-3p hsa-miR-424-3p hsa-miR-4273 hsa-miR-429 hsa-miR-4458 hsa-miR-4500 hsa-miR-450b-3p hsa-miR-497-3p hsa-miR-518a-3p hsa-miR-519d-3p
hsa-miR-520a-3p hsa-miR-520b-3p hsa-miR-520c-3p hsa-miR-520d-3p hsa-miR-520e-3p hsa-miR-526b-3p hsa-miR-527 hsa-miR-539-5p hsa-miR-548x-3p hsa-miR-616-3p hsa-miR-6838-5p hsa-miR-6866-3p hsa-miR-92a-1-5p hsa-miR-92b-3p hsa-miR-93-3p hsa-miR-98-5p

microRNA set: ELK4
